Organism: Homo sapiens
Source: miEAA, GO Annotations mature

microRNAs (2):
- hsa-miR-379-5p
- hsa-miR-130a-3p

microRNA set: negative regulation of epithelial cell migration (GO:0010633)
